Gene list: PMC12486367-Supplementary_Data2.pdf-371-YBX1_YBX1
Species: Homo sapiens
Database: Harmonizome dataset Rummagene Transcription Factor Associations 2026
Study: PMC12486367
Set type: transcription factor
Association: gene-transcription factor associations from automated text-mining of biomedical literature
Measurement: association by text-mining

Genes (58):
STX7, COX7A2L, PMM1, RFT1, SERP1, ARPC1A, DCAF1, FGFR2, INTS7, HLA-DQA2, EEF1D, ECHDC1, HSPA12B, BMPR1A, ABCC6, TRAPPC1, PCDH12, UBE2I, PCDHA5, ZNF664, PPP4R4, ATP1A1, CCL18, EPOR, GALNT11,
RAP1GAP, PDE4D, MYO1D, ZNF571, SRP72, ZKSCAN8, ERO1A, CPEB4, BCLAF1, HINT3, GPAT4, PKIG, GLS, IFNGR1, REPS1, MSL2, AKR1C3, STK10, NOP10, SLC48A1, CCT4, ILK, SAMHD1, COX10, ECD,
LONRF3, AK1, TCEAL2, RBMS2, SLC38A1, RALB, AGTPBP1, ST6GALNAC6
